# regulation of catalytic activity (GO:0050790)

Organism: Homo sapiens
Source: miEAA, GO Annotations indirect mature

microRNAs (234):
hsa-miR-3123, hsa-miR-335-5p, hsa-miR-4656, hsa-miR-570-3p, hsa-miR-21-5p, hsa-miR-31-5p, hsa-miR-548n, hsa-miR-195-5p, hsa-miR-6785-5p, hsa-miR-3666, hsa-miR-663b, hsa-miR-1229-5p, hsa-miR-520a-3p, hsa-miR-3189-3p, hsa-miR-6512-3p, hsa-miR-939-5p, hsa-miR-129-2-3p, hsa-miR-527, hsa-miR-221-5p, hsa-miR-19b-3p, hsa-miR-124-3p, hsa-miR-520b-3p, hsa-miR-552-3p, hsa-miR-100-3p, hsa-miR-365b-5p,
hsa-miR-6838-5p, hsa-miR-192-5p, hsa-miR-216b-5p, hsa-miR-203b-5p, hsa-miR-26a-5p, hsa-miR-16-5p, hsa-miR-149-5p, hsa-miR-1303, hsa-miR-454-3p, hsa-miR-4753-3p, hsa-miR-1255a, hsa-miR-574-5p, hsa-miR-4650-3p, hsa-miR-302a-3p, hsa-miR-6720-5p, hsa-miR-6809-3p, hsa-miR-648, hsa-miR-4475, hsa-miR-508-5p, hsa-miR-6811-5p, hsa-miR-15b-5p, hsa-miR-7153-3p, hsa-miR-15a-5p, hsa-miR-4738-5p, hsa-miR-4739,
hsa-miR-8077, hsa-miR-129-1-3p, hsa-miR-619-3p, hsa-miR-6505-5p, hsa-miR-375-3p, hsa-miR-339-5p, hsa-miR-1468-3p, hsa-miR-548aj-5p, hsa-miR-144-3p, hsa-miR-130b-3p, hsa-miR-518a-5p, hsa-miR-6883-5p, hsa-miR-4687-5p, hsa-miR-4445-3p, hsa-miR-4670-3p, hsa-miR-520h, hsa-miR-6779-3p, hsa-miR-8054, hsa-miR-1-3p, hsa-miR-3188, hsa-miR-4533, hsa-miR-6770-5p, hsa-miR-484, hsa-miR-3919, hsa-miR-19a-3p,
hsa-miR-379-5p, hsa-miR-520a-5p, hsa-miR-128-3p, hsa-miR-6501-3p, hsa-miR-424-5p, hsa-miR-6077, hsa-miR-4510, hsa-miR-6507-5p, hsa-miR-9500, hsa-miR-548x-5p, hsa-miR-4803, hsa-miR-4451, hsa-miR-2115-5p, hsa-let-7a-5p, hsa-miR-106b-3p, hsa-miR-122b-3p, hsa-miR-3177-3p, hsa-miR-7108-5p, hsa-miR-372-3p, hsa-miR-29b-3p, hsa-miR-7-5p, hsa-miR-361-5p, hsa-miR-3529-5p, hsa-miR-6809-5p, hsa-miR-1225-3p,
hsa-miR-4696, hsa-miR-3646, hsa-miR-3180-5p, hsa-miR-203a-3p, hsa-miR-4453, hsa-miR-6797-5p, hsa-miR-302b-3p, hsa-miR-4536-5p, hsa-miR-4295, hsa-miR-4728-5p, hsa-miR-8073, hsa-miR-302e, hsa-miR-29c-3p, hsa-miR-34a-5p, hsa-miR-4708-3p, hsa-miR-4742-5p, hsa-miR-519b-3p, hsa-miR-4756-3p, hsa-miR-1301-3p, hsa-miR-8084, hsa-miR-365a-3p, hsa-miR-193b-3p, hsa-miR-1225-5p, hsa-miR-580-3p, hsa-miR-151a-5p,
hsa-miR-374a-3p, hsa-miR-3650, hsa-miR-548k, hsa-miR-7156-3p, hsa-miR-5682, hsa-miR-6790-5p, hsa-miR-3202, hsa-miR-548av-5p, hsa-miR-4779, hsa-miR-5196-5p, hsa-miR-301b-3p, hsa-miR-140-5p, hsa-miR-3659, hsa-miR-4747-5p, hsa-miR-653-5p, hsa-miR-548g-5p, hsa-miR-7151-3p, hsa-miR-3619-5p, hsa-miR-1252-5p, hsa-miR-125a-3p, hsa-miR-30b-5p, hsa-miR-1184, hsa-miR-548c-3p, hsa-miR-644a, hsa-miR-4639-5p,
hsa-miR-520g-3p, hsa-miR-548f-5p, hsa-miR-155-5p, hsa-miR-93-5p, hsa-miR-223-3p, hsa-miR-1343-5p, hsa-miR-708-5p, hsa-miR-548al, hsa-miR-302d-3p, hsa-miR-133b, hsa-miR-6891-5p, hsa-miR-544a, hsa-miR-1255b-5p, hsa-miR-555, hsa-miR-6511b-5p, hsa-miR-4493, hsa-miR-1205, hsa-miR-6129, hsa-miR-519c-3p, hsa-miR-93-3p, hsa-miR-5692a, hsa-miR-4743-5p, hsa-miR-873-5p, hsa-miR-6871-3p, hsa-miR-3662,
hsa-miR-6133, hsa-miR-595, hsa-miR-6127, hsa-miR-7150, hsa-miR-373-3p, hsa-miR-3158-5p, hsa-miR-302c-3p, hsa-miR-4789-5p, hsa-miR-4775, hsa-miR-151b, hsa-miR-365b-3p, hsa-miR-3128, hsa-miR-520e-3p, hsa-miR-214-3p, hsa-miR-5571-5p, hsa-miR-4722-5p, hsa-miR-1249-5p, hsa-miR-874-3p, hsa-miR-125b-5p, hsa-miR-29a-3p, hsa-miR-140-3p, hsa-miR-577, hsa-miR-520d-3p, hsa-miR-4756-5p, hsa-miR-3925-5p,
hsa-miR-761, hsa-miR-4658, hsa-miR-519a-3p, hsa-miR-301a-3p, hsa-miR-7851-3p, hsa-miR-4538, hsa-miR-365a-5p, hsa-miR-149-3p, hsa-miR-4799-5p, hsa-miR-548aw, hsa-miR-4460, hsa-miR-3942-3p, hsa-miR-6130, hsa-miR-6165, hsa-miR-576-3p, hsa-miR-525-5p, hsa-miR-487b-5p, hsa-miR-21-3p, hsa-miR-1253, hsa-miR-497-5p, hsa-miR-215-5p, hsa-miR-3173-3p, hsa-miR-4641, hsa-miR-487a-5p, hsa-miR-1321,
hsa-miR-520c-3p, hsa-miR-2278, hsa-miR-17-3p, hsa-miR-6718-5p, hsa-miR-130a-3p, hsa-miR-6079, hsa-miR-615-3p, hsa-miR-92a-3p, hsa-miR-4302
